# Top 500 downregulated genes for SARS-CoV-2 infection in human lung organoids from GSE148697

Organism: Homo sapiens
Source: Enrichr library COVID-19 Related Gene Sets 2021
Set type: gene sets from coronavirus studies: infection signatures, host interactors and screen hits
Resource: https://maayanlab.cloud/covid19/

Genes (433):
AASDHPPT, ABHD17B, ACTR6, ACVR2A, ADO, AEBP2, AGPAT5, ALG10B, AMACR, ANKHD1, ANKRD46, ANP32E, AP1S2, AP3S1, APPL1, AQP3, ARF6, ARL5A, ARL5B, ARL6, ARL6IP1, ARL6IP6, ARPP19, ASB3, ATF2,
ATOSA, ATP13A3, ATP6AP2, ATP6V1A, AZIN1, BAG4, BCAT1, BCL7C, BET1, BLOC1S6, BMP3, BROX, C1D, CAPZA2, CASD1, CCDC126, CCNC, CCNG1, CD164, CD2AP, CDC50A, CDK1, CENPK, CFL2, CGA,
CGGBP1, CHIC1, CHML, CHPT1, CHRDL1, CISD2, CKS2, CLDN3, CLIC4, CMAS, CMPK1, CNIH1, COMMD10, COMMD8, COX11, CPM, CPNE3, CPSF6, CREBZF, CREG1, CRISPLD1, CRLS1, CRYZ, CUL4B, CUL5,
CXADR, CXXC4, CYCS, DCK, DCP2, DCUN1D1, DCUN1D4, DDAH1, DDC, DEK, DENND1B, DEPDC1, DEPDC1B, DESI2, DNAJB14, DPY19L4, DR1, DSTN, DTWD2, DYNLT3, ECT2, EGLN1, EID1, EIF1AX, ELFN2,
ELMOD2, EMP2, ENOPH1, ENPP4, ENPP5, ERH, ETAA1, ETNK1, EXOC5, FAM171B, FAM199X, FAR1, FBXL17, FBXL3, FCGRT, FCHO2, FEM1B, FGD4, FGF13, FGFR1OP2, FGFR3, FMR1, FOXA2, FOXJ1, FOXN2,
FPGT, FREM2, FSD1L, FZD3, G2E3, GCA, GGH, GLS, GMFB, GNA13, GNAI1, GNB4, GNPNAT1, GOLT1B, GPM6A, GPR160, GPR83, GRPEL2, GTF2A1, GTPBP10, GULP1, GXYLT1, HCFC1R1, HES1, HINT3,
HOOK1, HOPX, HS2ST1, HSD17B11, HSDL1, HSPA13, HSPE1, HYCC2, IER3IP1, IGFBPL1, IKZF2, IKZF5, IL17RE, IMPA1, IPMK, IREB2, IRF2BP2, IRX2, KCNIP4, KCNT2, KCTD12, KIAA1586, KISS1R, KIT, KLHDC1,
KLHL28, KLHL7, KPNA5, KRT10, KRT13, LAMTOR3, LANCL1, LBR, LCOR, LIMS1, LIN7C, LMO4, LOX, LRRC40, LRRC58, LSM5, LYPLA1, LYSMD3, MAD2L1, MAGT1, MAL2, MAN1A1, MAN2A1, MAP9, MBNL2,
MDFIC, MEGF6, MIB1, MIER1, MIER3, MIS18A, MNS1, MOB1B, MPZL2, MROH6, MRPL42, MTMR6, MTSS1, MZT1, MZT2A, NAA30, NAA50, NAB1, NAGLU, NAPEPLD, NDFIP2, NDUFA5, NDUFB6, NDUFC1, NEBL,
NEK7, NEXN, NINJ2, NMU, NNAT, NOD1, NOXA1, NPTX1, NR1D2, NT5C3A, NTS, NUDT12, NUDT21, NUDT4, OSBPL8, OXR1, PAQR3, PARD6B, PAWR, PCDH20, PCDHGA8, PCGF6, PCMTD1, PCNP, PCSK1N,
PDZD9, PERP, PGAP1, PGAP2, PGRMC2, PHIP, PI4K2B, PLEKHA1, PLEKHF2, PM20D2, PPA2, PPIP5K2, PPM1K, PPP1CB, PPP1CC, PPP1R14A, PPP1R2, PPP1R3B, PRDX3, PRRG4, PRSS35, PSMG2, PTAR1, PTGES3, PTPRN2,
PURB, PYGO1, RAB10, RAB18, RAB27B, RAB2A, RAB33B, RAB38, RAB8B, RAP2A, RAP2C, RB1, RBBP8NL, RBM7, RBX1, RCN2, REP15, REST, RFK, RFX3, RHOBTB3, RICTOR, RMI1, RNF11, RNF138,
RNF217, RNGTT, RPRD1A, RRM2B, RSL24D1, RTKN2, RWDD1, RWDD3, SCAI, SCAMP1, SCOC, SCRN3, SDHD, SEC61G, SERP1, SERPINB13, SESN3, SGPP1, SH3BGRL, SHISA2, SIAH1, SIKE1, SKIL, SKP2, SLC12A2,
SLC18A2, SLC25A36, SLC25A46, SLC2A12, SLC30A7, SLC35A3, SLC75A1, SMAD5, SMIM15, SNRPE, SNX10, SNX18, SOCS4, SOCS5, SOWAHC, SOX11, SPAST, SPCS3, SPOCK3, SPOPL, SPRED1, SPTLC1, SPTSSA, SRD5A1, SREK1IP1,
SRP9, SRSF11, STARD4, STX7, STYX, SUSD4, SUZ12, SYPL1, SYT13, TBL1XR1, TBX1, TDRP, TEX30, TFF3, TGFBR1, TIA1, TM2D1, TMED5, TMED7, TMEM106B, TMEM123, TMEM126B, TMEM135, TMEM14A, TMEM14B,
TMEM167A, TMEM170B, TMEM41B, TMEM47, TMEM64, TMEM65, TMPO, TMT1A, TMTC3, TMX1, TNPO1, TPD52, TRIM2, TRIM59, TRIQK, TRUB1, TSNAX, TSPAN12, TSPAN13, TSPAN2, TTC33, TWSG1, TXNDC16, UBE2B, UBE2D1,
UBE2Q2, UBE2W, UBL3, UHMK1, USP1, VBP1, VMA21, VPS26A, WASL, WDR83OS, WDR91, XIAP, YAF2, YAP1, YIPF4, ZBED11, ZBTB10, ZBTB33, ZBTB41, ZBTB6, ZC2HC1A, ZCCHC10, ZDHHC17, ZDHHC20, ZDHHC21,
ZNF678, ZNF681, ZNF770, ZNF92, ZNRF2, ZRANB2, ZXDB, ZYG11B

Study: GSE148697
